Organism: Homo sapiens
Source: miEAA, miRPathDB Reactome mature

microRNAs (1):
- hsa-miR-33b-3p

microRNA set: Plasma lipoprotein assembly
